Phenotype: resistance to chemicals: normal (sodium dodecyl sulfate)
Species: Candida albicans SC5314
Database: Candida Genome Database phenotype annotations
Parent terms: is a resistance to chemicals: normal

Genes whose perturbation gives this phenotype (15):
- BMT1 (Bmt1p): null, homozygous diploid, classical genetics PMID:18234669
- BMT3 (Bmt3p): null, homozygous diploid, classical genetics PMID:18234669
- BMT4 (Bmt4p): null, homozygous diploid, classical genetics PMID:18234669
- BMT5 (Bmt5p): null, homozygous diploid, classical genetics PMID:18234669
- BMT6 (Bmt6p): null, homozygous diploid, classical genetics PMID:18234669
- BMT7 (Bmt7p): null, homozygous diploid, classical genetics PMID:18234669
- BMT8 (Bmt8p): null, homozygous diploid, classical genetics PMID:18234669
- BMT9 (Bmt9p): null, homozygous diploid, classical genetics PMID:18234669
- NOT4 (CCR4-NOT core ubiquitin-protein ligase subunit): null, homozygous diploid, classical genetics PMID:14702416
- PDE2 (3',5'-cyclic-nucleotide phosphodiesterase): null, heterozygous diploid, classical genetics PMID:15789349
- PMT1 (dolichyl-phosphate-mannose-protein mannosyltransferase): null, heterozygous diploid, classical genetics PMID:9694829
- PMT6 (dolichyl-phosphate-mannose-protein mannosyltransferase): null, homozygous diploid, classical genetics PMID:10809683
- RHD1 (Rhd1p): null, homozygous diploid, classical genetics PMID:18234669
- SET1 (histone methyltransferase): null, homozygous diploid, classical genetics PMID:16629671
- SSD1 (mRNA-binding translational repressor): null, homozygous diploid, classical genetics PMID:18515753
